# Dimerization of procaspase-8

Organism: Homo sapiens
Source: miEAA, miRPathDB Reactome mature

microRNAs (4):
- hsa-miR-146a-5p
- hsa-miR-34a-5p
- hsa-miR-21-5p
- hsa-miR-3152-5p
